# developmental and epileptic encephalopathy 4

Organism: Danio rerio
Source: Alliance of Genome Resources disease annotations
Evidence codes: IEA electronic annotation

A developmental and epileptic encephalopathy characterized by onset of tonic seizures in early infancy and severely impaired psychomotor development that has material basis in heterozygous mutation in the STXBP1 gene on chromosome 9q34.1.

Associated genes (3):
- stxbp1a (syntaxin binding protein 1a): implicated via orthology, IEA based on STXBP1 (Hsa)
- stxbp2 (syntaxin binding protein 2): implicated via orthology, IEA based on Rop (Dme)
- stxbp1b (syntaxin binding protein 1b): implicated via orthology, IEA based on Rop (Dme), STXBP1 (Hsa)

Identifier: DOID:0080436
Synonyms: DEE4; early infantile epileptic encephalopathy 4; EIEE4; STXBP1-related disorder
Parent terms: is a early infantile epileptic encephalopathy; is a autosomal dominant disease; is a developmental and epileptic encephalopathy
